Relations of Homo sapiens CCZ1B in curated interaction databases, through Pathway Commons

CCZ1B interacts with ABHD17A (BioGRID) [PMID 33961781]; AFG2B (BioGRID) [PMID 33961781]; APP (BioGRID) [PMID 21832049]; ATG16L1 (BioGRID) [PMID 37689310]; BAG2 (BioGRID) [PMID 33961781]; CACNB1 (BioGRID) [PMID 33961781]; CAPN2 (BioGRID) [PMID 33961781]; CAPZB (BioGRID) [PMID 35271311]; CCIN (BioGRID) [PMID 33961781]; CCL3 (BioGRID) [PMID 33961781]; CCZ1 (BioGRID) [PMID 35271311]; CDC5L (IntAct/BioGRID) [PMID 20467437]; CDK20 (BioGRID) [PMID 33961781]; CEP44 (IntAct/BioGRID) [PMID 26638075]; D2HGDH (BioGRID) [PMID 33961781]; DCAF11 (BioGRID) [PMID 37689310]; DDA1 (BioGRID) [PMID 37689310]; DEDD (IntAct) [PMID 20195357]; DET1 (BioGRID) [PMID 37689310]; DHFR (BioGRID) [PMID 33961781]; DNAI2 (BioGRID) [PMID 33961781]; EEF1AKMT3 (BioGRID) [PMID 33961781]; ENG (IntAct/BioGRID) [PMID 31540324]; ETFRF1 (IntAct/BioGRID) [PMID 28514442, 33961781]; FAM167A (BioGRID) [PMID 33961781].
CCZ1B interacts with FAM174A (BioGRID) [PMID 33961781]; FBXL9P (BioGRID) [PMID 33961781]; FYCO1 (IntAct/BioGRID) [PMID 20562859]; GNB2 (BioGRID) [PMID 37689310]; GPR45 (BioGRID) [PMID 33961781]; INF2 (BioGRID) [PMID 33961781]; KBTBD4 (BioGRID) [PMID 33961781]; KIF16B (IntAct/BioGRID) [PMID 28514442, 33961781]; KLHDC2 (IntAct/BioGRID) [PMID 28514442, 33961781]; KLHL14 (BioGRID) [PMID 33961781]; KLHL34 (BioGRID) [PMID 33961781]; KLK15 (BioGRID) [PMID 33961781]; LMO2 (IntAct/BioGRID) [PMID 28514442, 33961781]; MON1B (BioGRID) [PMID 35271311]; NOTCH1 (IntAct/BioGRID) [PMID 23022380]; NPAS1 (BioGRID) [PMID 33961781]; NPRL3 (BioGRID) [PMID 33961781]; PLAAT4 (BioGRID) [PMID 33961781]; PLEKHG7 (BioGRID) [PMID 33961781]; PML (BioGRID) [PMID 34795231]; PPAT (BioGRID) [PMID 26186194]; PRKAG3 (BioGRID) [PMID 33961781]; PRKN (BioGRID) [PMID 35256949]; PRPF40A (BioGRID) [PMID 35271311]; PUDP (BioGRID) [PMID 33961781].
CCZ1B interacts with RAB7A (BioGRID) [PMID 29360040, 33144569, 34432599]; RCCD1 (BioGRID) [PMID 33961781]; RHOG (IntAct) [PMID 33513601]; RIMOC1 (BioGRID) [PMID 34432599]; RMC1 (BioGRID) [PMID 33144569, 35271311]; RNF181 (BioGRID) [PMID 33961781]; RPS14 (IntAct/BioGRID) [PMID 28514442, 33961781]; S100A6 (BioGRID) [PMID 33961781]; SF3B3 (BioGRID) [PMID 33961781]; SHFL (BioGRID) [PMID 33961781]; SIPA1L2 (BioGRID) [PMID 33961781]; SNX27 (BioGRID) [PMID 34315543]; SP3 (BioGRID) [PMID 35831314]; SP6 (IntAct/BioGRID) [PMID 26186194, 28514442, 33961781]; SPHK1 (BioGRID) [PMID 33961781]; SPINT2 (IntAct/BioGRID) [PMID 26186194, 28514442, 33961781]; SULT1C4 (BioGRID) [PMID 33961781]; THBS3 (IntAct/BioGRID) [PMID 26186194, 28514442, 33961781]; TNFSF10 (BioGRID) [PMID 33961781]; TRIM67 (BioGRID) [PMID 36215168]; UBXN6 (BioGRID) [PMID 33961781]; UPP2 (BioGRID) [PMID 33961781]; VWA2 (BioGRID) [PMID 33961781].
CCZ1B is in a complex with MON1A (IntAct) [PMID 14681455, 33144569]; MON1B (IntAct) [PMID 14681455, 33144569]; RMC1 (IntAct) [PMID 14681455, 33144569].